GO term: Glc2Man9GlcNAc2 oligosaccharide glucosidase activity
Species: Mus musculus
Database: Gene Ontology annotations
Description: Catalysis of the reaction: Glc(2)Man(9)GlcNAc(2)-[protein] + H2O = GlcMan(9)GlcNAc(2)-[protein] + beta-D-glucopyranose.
Identifier: GO:0106407
Parent terms: is a alpha-glucosidase activity
Aspect: molecular function
Evidence codes: EXP inferred from experiment; IEA electronic annotation; ISO sequence orthology

Genes annotated directly (1):
- Ganab (alpha glucosidase 2 alpha neutral subunit): enables, EXP PMID:27462106; IEA; ISO
